# centronuclear myopathy 6 with fiber-type disproportion

Organism: Rattus norvegicus
Source: Rat Genome Database disease ontology annotations
Evidence codes: ISO sequence orthology

An autosomal recessive centronuclear myopathy that is characterized by onset in infancy or early childhood of slowly progressive centronuclear myopathy that has material basis in homozygous or compound heterozygous mutation in the ZAK gene on 2q31.1.

Genes annotated directly (1):
- Map3k20 (mitogen-activated protein kinase kinase kinase 20): ISO from OMIM; ISO from ClinVar PMID:25741868

Identifier: DOID:0111221
Synonyms: CNM6
Parent terms: is a autosomal recessive centronuclear myopathy
